Organism: Homo sapiens
Source: DoRothEA, low-confidence levels D and E
Confidence scale: A (highest, curated) to E (lowest, predicted from motifs or co-expression)

Confidence E, positive mode of regulation (572):
ACKR3, ACOT7, ACSL1, ACVR1B, ADAM18, ADAR, ADGRE2, ADGRG4, ADGRL3, ADIPOR1, AGMO, AGO1, AGO2, AGO3, AKAP13, ALB, ALDH7A1, ALMS1, AMFR, AMMECR1L, ANGEL2, ANGPT1, ANKEF1, ANKRD36, ANKRD52,
ANKRD66, ANKS4B, ANKS6, ANO6, ANXA3, AP1G1, AP4E1, AREL1, ARGLU1, ARHGEF28, ARMCX5, ARPC2, ASB1, ASB12, ASIC3, ATF7IP2, ATP11A, ATP2C2, ATP5F1C, BAZ2A, BBOF1, BBS7, BEND2, BEND6, BFSP1,
BIRC6, BPHL, BRD1, BRWD1, C17orf107, C18orf21, C18orf32, C1QTNF9B, C3AR1, CABS1, CACHD1, CALHM2, CALHM5, CAMP, CAPN13, CARD18, CARMIL1, CATSPERG, CC2D2B, CCAR1, CCDC124, CCDC125, CCDC14, CCR7, CD1E,
CDH19, CDK13, CELF1, CENPC, CEP164, CES5A, CFAP70, CFDP1, CHADL, CHCHD6, CHFR, CHURC1, CHURC1-FNTB, CKAP2L, CKAP4, CLDN22, CLDN34, CLEC9A, CMTM4, CNOT2, COBL, COG6, CPB1, CPM, CPNE1,
CPQ, CRAMP1, CRB1, CRBN, CRTC2, CRYBG2, CSAD, CSNK1G1, CST7, CTBS, CTNNA3, CTNNBL1, CTPS1, CYP4X1, DACT2, DBR1, DCP1A, DDI2, DDX39A, DENND1A, DENND4C, DGCR8, DICER1, DIDO1, DIP2B,
DIP2C, DIS3, DNAH5, DNAJC13, DNMT3B, DOCK5, DOCK9, DPEP1, DRC11, DUSP14, E2F5, EBNA1BP2, EFCAB12, EGLN2, EHMT1, EIF1AD, EIF2B5, ELMO2, ENTREP1, EP400, EPB41L2, EPS15L1, ERVFRD-1, ERVW-1, ETFB,
ETFDH, EVI2B, FAM13A, FAM168A, FAR1, FAT2, FBXL4, FBXO39, FBXW8, FCGBP, FDFT1, FEM1A, FOLR3, FOXK1, FRMD6, FRMD8, FTHL17, FUT3, FUT5, FUZ, GALC, GALNT11, GAN, GAPVD1, GCM2,
GDPD5, GFM2, GIGYF2, GLIS3, GNAI2, GNRH1, GP6, GPAT4, GPATCH2L, GPN2, GPR15, GPR88, GPRASP2, GTF2H2, GUCY2C, GZMM, H2BW1, HEMGN, HERC5, HES5, HIVEP3, HLA-DOB, HMBOX1, HTR3D, HYPK,
IARS1, ICE1, IFT122, IGHMBP2, IHO1, IL36R, IL40, IL6ST, INIP, INO80B, IRGQ, KARS1, KATNIP, KCNJ14, KDM1A, KDM2A, KDM4B, KHNYN, KIF1A, KIF21A, KLHL12, KLHL36, KLRF1, KMT2A, KMT2D,
KPNA1, KPNA6, KRT1, KRT27, LAMP2, LARGE1, LARP4, LCE1C, LGALS14, LIMCH1, LIPM, LLGL2, LMX1A, LRIG2, LRRC10, LRRC57, LRRK2, LRSAM1, LTO1, LYG1, LYZ, LYZL2, MACF1, MACROD2, MAGED2,
MAGEE2, MAGEH1, MAK, MAML1, MAP3K15, MAP3K7CL, MAST4, MAVS, MBOAT7, MDM4, MDN1, MECP2, MED4, MIA2, MID1, MLLT10, MLLT6, MORF4L2, MOS, MPO, MPRIP, MRPL27, MRPL46, MSI2, MSL2,
MSL3, MSRB2, MSTO1, MT1A, MT1G, MTERF2, MTMR3, MYLK, MYOF, N4BP3, NAA16, NANOS3, NAPG, NAT1, NBPF10, NBPF14, NBPF9, NCOA1, NELL1, NEU3, NFATC2IP, NFYC, NLN, NLRP8, NMBR,
NOL9, NOPCHAP1, NOTCH2, NOTCH2NLA, NR2C2, NRCAM, NRIP1, NRXN1, NSD1, NTM, NTNG2, NUDCD1, NUDT14, NUFIP2, NUMA1, NUP37, OLIG1, OR10J3, OR1J4, OR2AT4, OR2G2, OR2T12, OR2T4, OR4C3, OR4F16,
OR4F21, OR52E6, OR5K1, OR7A10, OSBP, OTUD3, OTUD4, P2RX3, P2RX5-TAX1BP3, PAXBP1, PCDHA2, PCDHB5, PCDHGB2, PCNX2, PDIA5, PEX26, PFAS, PFDN1, PFDN4, PFKP, PHF12, PHF19, PHF2, PHF20L1, PHGDH,
PHKA2, PHLPP2, PIAS2, PIGG, PISD, PLCZ1, PLEKHH1, PLSCR5, PLXNA1, PLXNB1, PML, POLG2, POLR3B, POM121C, POM121L12, PPARA, PPIAL4A, PPIAL4C, PPIAL4F, PPIAL4G, PPME1, PPT1, PRDM2, PRKX, PRMT9,
PRODH2, PROSER1, PRP4K, PRPF3, PRPSAP2, PRR14L, PRR30, PRRC2C, PSMD6, PTAR1, PTCHD3, PTS, PURB, RAB11FIP5, RAB2A, RAB3GAP1, RAD54L2, RAET1E, RANBP6, RAPGEF1, RBBP8, RBM33, RBSN, RC3H1, RC3H2,
RCAN3, RERE, RESP18, RFPL4A, RFX3, RIC1, RIT1, RNF13, RUBCN, RUSC1, SAA4, SAFB, SAFB2, SBNO1, SCAF4, SCN1A, SCN8A, SCO1, SCRG1, SEC16B, SEC22A, SENP5, SENP6, SERPINB6, SETD5,
SFT2D2, SH3BP2, SIKE1, SLAMF6, SLC11A2, SLC15A2, SLC1A6, SLC22A10, SLC25A24, SLC25A38, SLC2A6, SLC38A9, SLC3A1, SLC4A8, SLC6A13, SLCO1B7, SLCO2A1, SMAD6, SMARCA1, SMCR8, SMG1, SNRNP27, SNX25, SOCS4, SOS1,
SPAG9, SPEN, SPIDR, SPMIP9, SPOCD1, SPOCK1, SPTBN2, SRSF4, SS18L1, SSX4B, STAT2, STAT6, STEEP1, STK31, STK35, STK38L, SUPT7L, SVIL, SYNE1, SYNE2, TAF8, TAPT1, TAS2R42, TBC1D10A, TBC1D2,
TCEANC, TDG, TENT4A, TEP1, TES, TFPI2, THNSL2, THSD1, TIMCC, TIMM23B, TLK1, TLR10, TMEM163, TMEM17, TMEM183A, TMEM204, TMEM263, TMOD1, TNFSF8, TNRC6B, TNS1, TOGARAM2, TP53INP1, TP53TG5, TPST2,
TPTE2, TRAPPC12, TRGC1, TRIM56, TRPC4AP, TRRAP, TSBP1, TSPAN33, TSTD3P, TTC17, TTC23L, TTC39B, TTYH3, TUBG2, UBA7, UBAP1L, UBXN7, UEVLD, UGT8, USP22, USP3, USP40, USP42, UVRAG, VHL,
VNN1, VPS53, VPS72, WDR26, WDR37, WDR72, WDR90, WHAMM, WNT9B, XPNPEP1, XPNPEP3, YKT6, YOD1, YTHDF1, ZBED4, ZBTB34, ZBTB43, ZBTB5, ZC3H11A, ZIM2, ZKSCAN8, ZNF12, ZNF121, ZNF225, ZNF226,
ZNF234, ZNF26, ZNF264, ZNF275, ZNF281, ZNF317, ZNF397, ZNF417, ZNF552, ZNF555, ZNF562, ZNF567, ZNF587, ZNF610, ZNF652, ZNF655, ZNF746, ZNF780A, ZNF783, ZNF791, ZNF850, ZSCAN25

Transcription factor: ZNF8 (zinc finger protein 8)
